Organism: Mus musculus
Source: Gene Ontology annotations
Aspect: biological process
Evidence codes: IBA biological aspect of ancestor; IDA direct assay; IEA electronic annotation; IMP mutant phenotype; ISO sequence orthology; ISS sequence or structural similarity

Genes annotated directly (10):
- Actn4 (actinin alpha 4): involved in, ISO
- Ap1ar (adaptor-related protein complex 1 associated regulatory protein): acts upstream of or within, IMP PMID:22689987; IMP (negatively regulates substrate adhesion-dependent cell spreading) PMID:22689987; ISO | involved in, IEA
- Bcar1 (breast cancer anti-estrogen resistance 1): involved in, ISO
- Dmtn (dematin actin binding protein): involved in, IMP PMID:18505823
- Efna5 (ephrin A5): acts upstream of or within, ISO PMID:23242526
- Itgb1bp1 (integrin beta 1 binding protein 1): involved in, IDA PMID:18227284; ISS; IBA; IEA; 1 more
- Postn (periostin, osteoblast specific factor): involved in, ISO; IEA
- Rcc2 (regulator of chromosome condensation 2): involved in, IMP PMID:19738201
- Spry4 (sprouty RTK signaling antagonist 4): involved in, ISS; IEA; ISO
- Tacstd2 (tumor-associated calcium signal transducer 2): involved in, IDA PMID:22194864; IBA

Genes annotated directly: involved in, IEA; ISO (4):
- Coro1c (coronin, actin binding protein 1C)
- Fbln1 (fibulin 1)
- Kank1 (KN motif and ankyrin repeat domains 1)
- Meltf (melanotransferrin)

GO term: negative regulation of substrate adhesion-dependent cell spreading
Any process that stops, prevents or reduces the frequency, rate or extent of substrate adhesion-dependent cell spreading.
Identifier: GO:1900025
Synonyms: down regulation of cell spreading during cell substrate adhesion; down regulation of substrate adhesion dependent cell spreading; negative regulation of cell spreading during cell substrate adhesion; negative regulation of substrate adhesion dependent cell spreading
Parent terms: is a negative regulation of cell-substrate adhesion; is a regulation of substrate adhesion-dependent cell spreading
Regulates: negatively regulates substrate adhesion-dependent cell spreading
